# keratinocyte migration

Organism: Sus scrofa
Source: Gene Ontology annotations
Aspect: biological process
Evidence codes: IEA electronic annotation

The directed movement of a keratinocyte, epidermal cells which synthesize keratin, from one site to another.

Genes annotated directly (2):
- FERMT1 (FERM domain containing kindlin 1): involved in, IEA
- KRT2 (keratin 2): involved in, IEA

Identifier: GO:0051546
Parent terms: is a epithelial cell migration
